GO term: dendritic spine head
Species: Homo sapiens
Database: Gene Ontology annotations
Description: Distal part of the dendritic spine, that carries the post-synaptic density.
Identifier: GO:0044327
Parent terms: is a cellular anatomical structure; part of dendritic spine
Aspect: cellular component
Evidence codes: IDA direct assay; IEA electronic annotation; ISS sequence or structural similarity

Genes annotated directly (2):
- SRGAP2 (SLIT-ROBO Rho GTPase activating protein 2): located in, IDA PMID:22559944
- GPER1 (G protein-coupled estrogen receptor 1): located in, ISS

Genes annotated directly: located in, IEA (5):
- HPCA (hippocalcin)
- NRGN (neurogranin)
- PPP1R9B (protein phosphatase 1 regulatory subunit 9B)
- RGS7BP (regulator of G protein signaling 7 binding protein)
- TACR3 (tachykinin receptor 3)

Complexes and other annotated entities (1):
- Amyloid-beta protein 42 oligomeric complex: located in, IDA (part of hippocampal neuron) PMID:17251419
